Pathway: Acrosome Reaction and Sperm:Oocyte Membrane Binding
Species: Rattus norvegicus
Database: Reactome, Enrichment Map gene sets
Identifier: R-RNO-1300645.1
Note: members projected from human orthologs

Genes (6):
- Izumo3 (IZUMO family member 3)
- Cd9 (CD9 molecule)
- Acr (acrosin)
- Izumo1 (izumo sperm-oocyte fusion 1)
- Izumo2 (IZUMO family member 2)
- Izumo4 (IZUMO family member 4)
